CWC15 (Homo sapiens): relations recorded in MSigDB transcription factor motif sets

CWC15 has its expression controlled by ATP12A; ELK1; EN1; HOXA4; MAZ; PBX1; SP1.